RNA-binding protein and cell line: EXOSC5 K562
Species: Homo sapiens
Database: ENCODE eCLIP, as collected in the RBP Gene Set Collection v1.0
Content: genes whose RNA carries reproducible eCLIP peaks of the protein in the named cell line

Bound RNAs (1367):
UBA2, TRIM62, LITAF, BMS1P20, NUDCD3, PHKB, PPP1R14C, ZNF304, TASOR2, SKI, NSUN2, CNOT2, TBC1D31, DENND4A, MAGI2, HACE1, MAPK6, NCAPG2, KIDINS220, MICAL3, TFAP2A-AS1, UBQLN1, WDPCP, AEBP2, BAZ1B,
BRD1, ZNF430, SMCHD1, POT1, DNAJC3, PDE8A, NSMAF, PRIM2, CARD18, VPS13C, EXOC4, ARHGEF10, PRRC2C, JAK2, PIK3CG, PARD3, PROSER2-AS1, ZNF670-ZNF695, DTNBP1, SLF1, HIVEP1, TUBGCP2, TENT4A, NLRP1, MAN1A2,
SCML2, RERE, MAP2, ZNF654, TOP2B, NNT, ALK, NEDD4, FRS2, DENND1B, RYBP, BMPER, UBE3A, MRPL50, LINC03077, CEP44, ZNF678, KLHL26, G2E3, SQLE, PDCD6-AHRR, SMURF1, SACM1L, ZFAT, THOC2,
FTX, FIP1L1, NSD2, CBLB, MARCHF8, ACER3, BRIP1, LARP4B, RAD51B, MAPK13, CHFR, LINC01572, HSPA4, WDR41, GNAQ, TMEM131, ANKRD17, ITPR1, UGGT1, PDLIM1, PAN3, ZCCHC7, SCAMP1, COA1, TMEM116,
NDEL1, LONRF3, MAST2, RALGPS2, NIPBL, KDM1B, GNPTAB, PCGF5, VPS54, NUTM2B-AS1, CCDC57, CHD2, GTPBP10, MBOAT2, KIF18B, MAGI1, ATXN10, LARS2, SAFB2, DTYMK, SLMAP, TMEM168, SF3B3, GMDS-DT, BRD9,
SMAP2, NR6A1, R3HCC1L, CEP350, PSMB7, ROR2, MANBA, CHD7, TYW1, GALNT5, ASH1L, LINC01399, ANKRD11, MATR3, HNRNPC, BIRC6, DCK, KRIT1, EED, TMEM123, DEPDC1B, PTK2, COP1, MGC4859, FAM120B,
NUDT3, LINC01811, YTHDC2, NAPB, ELP4, PPP2R2A, VPS13B, DAZAP1, NDC1, COX6C, FRG2KP, PTTG1IP, TBC1D22A, HERC2, HSD17B4, SLC35A3, CTB-1I21.1, AMFR, SPTLC1, CSNK1D, GALK2, ERI3, PPM1E, PEX14, ACSL3,
ZNF700, APLF, WDR44, POFUT2, BCR, ZNF512, ACAD11, DLG1, NF1, HIC2, PRR4, ANKRD10, AFG1L, AFG2A, FGF12, MEMO1, FBH1, PCGF3, RFX7, MIR4435-2HG, MLEC, IFT43, TRMT10B, SGMS1, SEC31A,
PAXBP1, SNX9, IL12A-AS1, ARHGAP21, SMAD3, ZNF236, CCNL1, FNIP1, RAB28, DMXL2, AGAP1, SLC19A2, ZYG11A, HINT3, MORF4L1, OGA, MIR497HG, DLGAP4-AS1, UBE2F-SCLY, LINC00630, GCC2, ZMYM2, ITGB5, TLCD4, IWS1,
ADAMTS6, ZBTB44, POM121, VRK1, DGCR6L, NR3C1, RNGTT, LEPR, BRF1, DNAAF5, SFMBT2, TMEM161B, TFDP1, ACBD6, C1GALT1, CALCRL-AS1, USP24, GSPT1, ILRUN, MSH3, SUGCT, NCAPD3, TMEM38B, ADAM17, NOL10,
CPQ, SPIRE1, TBPL1, LINC02476, DNAH14, PALS1, GALNT1, RAB8B, RBM12, PIBF1, MAP3K5, NEAT1, RPAP2, FGF13, SMCO4, ATP13A3, LMAN1, ANTXR2, RNF217, TBL1X, P4HA2, BTBD1, GNB1, SLC38A6, EIF3E,
IGF2R, ETNK1, PPFIA1, MAGI3, CNOT6, TYMS, ALDH1L1-AS1, CEP120, TRIM44, NR2C2, RSF1, TRAPPC8, BMP2K, SMARCC1, FAM168B, TTC28, RFX3-DT, OTUD3, DDX10, MIR4713HG, ZNF652, CNST, LINC01418, ZNF225, USP22,
FAF1, SNRNP70, IPO8, CRY1, CYB5R4, LINGO1, CDC5L, USP36, NUTM2A-AS1, PPP1CB, SCMH1, LINC03009, RNASET2, SEPSECS, PTPN18, PCBD2, EPS15, ADGRB3, DGCR2, NMU, ZFYVE27, ADAMTS14, RBM14, HFM1, GPHRB,
LDAH, ARL8B, ARID1B, CD164, AKAP8, SLC19A1, SBF2, TBC1D32, FAAP100, ADD1, IQCE, AHCTF1, TEX10, GPI, ZNF180, POLA1, C1orf159, TMEM164, L2HGDH, CNIH1, CSPP1, SLC38A4-AS1, OSBPL8, NARS2, LSM3,
LINC02506, TMEM267, PHF2, CTNNB1, MTND6P4, RPAP3, SPRED2, CDK17, ALPK2, CEP72, GUSBP11, EIF4G3, ZNF680, SUN1, ZNF695, ANKFY1, NUP35, ACACA, COMMD10, UBE2I, DPY30, TUBGCP3, CD55, RBM14-RBM4, SKP1,
TAS2R14, HIBADH, UGGT2, TMEM181, GULP1, OR51B5, CCDC18-AS1, PI4KAP1, DENND1A, NUBPL, METTL15, SNX13, BACH1, SIRAL2, ZFPM2, HIKESHI, LUC7L2, TM9SF5P, TAF4, EIF3H, CACNA2D3, TRNT1, AUH, YEATS2, CLK3,
CUL4A, RNF115, CCR1, GPD2, NCOA2, VRK2, HDDC2, DEK, GPATCH2L, CBFA2T3, SREK1, HPCAL1, ZNF124, TAMM41, ADIPOR2, SCFD2, RPRD1B, ZNF235, RASGRF1, GPBP1L1, CRPPA, GOLGA1, CCDC144NL-AS1, TBC1D14, ANO10,
CUEDC1, GDI2, CTDSPL2, SPAST, ANKLE2, NCOA1, SLC22A6, TAL1, GLMN, SRPK1, PDPK1, BBX, DLEU1, ZNF644, SMG7, ZNF780A, RAP1GAP, CCDC66, GPHRA, USP49, ATF5, POTEKP, PRR16, CKMT2-AS1, TFPI,
LINC00923, FRG1, ZCCHC14, TRAM1, CRAMP1, BAGE2, RPTOR, TGFB2, AMPD3, HDGFL3, USP42, RPS15A, NCAM2, SPIDR, FMC1-LUC7L2, HIBCH, CHD4, NFATC3, MTX2, AP3S1, PKN2, RPS3A, FRG1DP, LINC01194, UBAC2,
HBE1, LRP6, B3GALT1-AS1, STK3, MALSU1, KDM3A, PGAM1P5, ARFGEF2, ZNF138, SERPINB6, STAU2, PHF21A, VPS8, TNRC6A, KLC1, PHIP, LINC01446, MLLT10, FLJ46284, LRRC8B, SPG7, ITGB1, ICA1, PKIB, PPP2R2D,
NPHP3-ACAD11, SYCP2L, ATF7IP2, CCNY, CEBPZ, NDUFA12, RAC1, KANSL1, RANBP1, SMS, SCLY, ZNF675, PHRF1, STRBP, CCM2, ZNF12, HYCC2, HNRNPM, MED15P9, WARS2-AS1, XIST, DNAJC1, SOCS5, RREB1, XPO6,
PPP2R5C, MFN2, GLCCI1, CEPT1, UBAP2, OXCT1, MRPL13, BRWD1, ASB3, SEC22A, MRPS18A, VDAC2, ATP11C, ATG5, RABGAP1L, CDKAL1, ATP2A2, ST7-OT4, RBPJ, DECR1, FNDC3A, RB1CC1, TTLL5, SLC71A1, PPP4R1,
LINC02465, TRAF2, MIR548XHG, CHSY1, BAZ2B, LRPAP1, TGFBR1, INVS, CERS6, ALDH9A1, DYNC2I1, TRAPPC9, CCDC90B, FHIT, PIKFYVE, KDM6A, CR1L, E2F3, TNIK, HDLBP, SHPRH, RTTN, PPIG, TERT, GOLIM4,
CMC1, CCDC138, ZNF638, ECHDC1, ZBTB7C, ANKRD36, SECISBP2, CENPE, ASXL1, BLOC1S5-TXNDC5, ARIH1, RBSN, LINS1, KPNA1, FAM114A1, KMT2A, GLUL, DYM, MICU1, MED15, CAMSAP1, KDM2A, LTBP1, FBXO42, ZNF117,
MTR, UBXN7, OSBPL9, LRRC8C, PCM1, NCKAP1, PHF3, AKT2, PHF20, NSDHL, STK26, SMURF2, GSK3B, CABIN1, WDR37, ZNF254, DDX3X, ARFIP1, RABGAP1L-IT1, APOOL, ZNF160, CDK7, LYPLA1, SUMF1, HUWE1,
VPS13A, SRBD1, ZPBP, USP15, ZNF93, STK24, HBS1L, GABRG3, RPS7, ELK4, IL23R, AKAP9, CENPIP1, PHC3, TBC1D15, SHCBP1, SUPT3H, MRTFB, SAMM50, SART3, RESF1, SETD5, ZBED4, USP25, RYK,
BRD4, MRPS5, TXNDC16, PRRC2B, ZNF721, JMJD1C, PHTF2, TM9SF3, ADGRV1, RTN4, CMIP, DCP2, PWP1, LRRC40, FAM193A, PARAIL, OPCML, DOT1L, QTGAL, TEX14, SPATC1L, USP6NL, TBK1, CTSC, CHEK1,
SPG11, MRE11, MED14, LINC02456, VAPB, CLOCK, SCAPER, MARCHF7, GLB1, ATP6V0A1, KBTBD11-OT1, NT5DC1, NDUFS4, ZFPM2-AS1, NSUN6, MRPS9, TLCD4-RWDD3, PDS5B, PRRC1, PEAK1, SSBP3, RAPGEF2, NDUFA10, TANGO2, RAF1,
MIR3667HG, RPL22, MBD2, KIAA1328, SLC39A10, EMSY, MAPK1, CPED1, PPARGC1B, ADNP, PRMT3, NAT10, GAB1, IPPK, CYTOR, XPO1, UBP1, HSD17B12, TTC3, POLK, FOXN2, CUX1, HCCS-DT, RICTOR, ELOVL7,
SGTB, HOOK3, NOSTRIN, PAFAH1B1, LAMP1, ARHGEF7, SSBP1, ARHGAP19-SLIT1, DDHD1, SFT2D2, CMC2, VPS37A, DIDO1, DDI2, LBR, CYP11B2, ANKRD28, NUP62CL, METAP2, FDFT1, WDR70, RHBDD1, GMDS, MAPRE1, EFCAB14,
PTBP1, SLC25A24P1, MCCC1, U2SURP, ZNF562, PRKAR2B, PPP3R1, MTMR2, RMDN1, KDM1A, PICALM, ESYT2, USP12, DGCR8, RCC2, ZC3H3, GATAD2B, MAPKAPK2, SLC12A2-DT, CCDC26, MED13L, KIF18A, ACVR1, HSPBP1, GRB10,
RPH3AL, NELFA, TCEA1, IGF2BP2, PIP4K2A, MIR29B2CHG, PI4KA, ZNF43, TMED5, TRAP1, WDHD1, LEMD3, MAPK8, CD46P1, VWDE, MNAT1, TUSC3, SLC25A13, CCDC7, NMT2, UVSSA, HERPUD2, ELF2, UBR1, GPHN,
TDRD3, USP2-AS1, SENP7, CYP51A1, MOCOS, ZNF429, DNAJB6, RBM33, RRP1B, EXOC2, ZNF787, CPVL, DMXL1, SEPTIN7, HERC2P3, ARL15, YY1AP1, NDUFAF2, DLAT, LINC01524, NDUFS6, MTG1, SNX29, MED26, ANKRD13D,
KIF15, TWSG1, STXBP5, STT3B, CEP83, MKLN1, BRD7, JARID2, TSC1, ALG13, COG5, ASNSP1, CDC42, IBTK, NUDCD1, IMMP2L, WASL, AP3B1, ULBP3, GNB1L, RNF24, FRG1GP, PDCD6IP, CCDC91, PDLIM5,
CAMTA1, ZFP91, CTNND1, PLEKHB2, TBCE, LNPK, FANCM, SCAP, SS18L1, ANKRD36C, NCK1, ZNF431, NPM1, LINC01905, FAM120A, WDSUB1, SRPK2, NAP1L4, HAPSTR1, FLCN, HNRNPK, AGFG1, FANCL, ORC4, KDM4C,
CPHL1P, CYRIB, WASF1, VAMP7, OCIAD1, ZNF148, UBE2E1, TENT2, ZFP91-CNTF, PRH1, EP400, ATAD2, TOGARAM1, CDCA2, TOP1, AFDN, PIAS1, TNPO3, CUL3, USP47, DCTN4, ERP44, ENOX2, STRN3, BLTP3A,
EDEM1, ZNF714, SH3BGRL2, SNX14, SON, AIMP1, ATP11A, ZFAND3, DMD, MBNL1, PTDSS2, PCMTD2, SH3GL3, MIR4527HG, ASIP, FAM156A, SCN4B, CAPZB, CHD6, PPP6R2, DGKG, AGPS, NSRP1, HERC4, MOB1B,
CPNE1, GALNT10, CEP295, PCCB, CBX5, EIF4B, USP33, RPSA2, ZNRF2, DDX5, UHRF2, TRIM24, ADAM9, CHASERR, GAB3, HIRA, LINC00470, KDM5C, ABHD18, MAP3K7, SH3BGRL, CD2AP, BBC3, PARP14, USP34,
PIGK, RAB3GAP1, FBXL13, GSTCD, IGF2BP3, XPR1, UCHL5, FOXJ3, TMEM185A, PRCP, MFSD8, ARHGEF18, KDM3B, CMSS1, ST6GAL1, CD46, PCNT, POM121C, CREBBP, JADE3, DTL, TPD52L1, MRAP2, RRAS2, SOX6,
FIRRM, ERBIN, FKBP1A, RPS6KC1, UBE2K, SCARA5, NPHP4, ERC1, SSX2IP, UBA6, VAPA, ZNF789, KLHL32, EHMT1, RIF1, FBXO22, KMT2B, ANKRD12, HMBOX1, CCNT1, ARHGAP6, CLIC2, RBFOX2, SLC25A21, CORO1C,
RAB1A, SIN3B, MRPS28, FYTTD1, ANO6, ARHGAP17, BLOC1S5, LINC03000, CDYL, SIMC1, LARP1, ZNF107, DYRK1A, ABCC4, TPTEP1, CEP70, WAC, MPP1, WDR27, ARHGAP12, GUSBP18, SLC9D1, ZNF507, DDOST, SND1,
CCDC15, PEX26, DDX24, ALDH1A2, LINC02428, SLC4A1AP, LTV1, POU2F1, HERC2P2, BMS1, PDCD6, UPRT, VWA8, SKIC3, CCL18, SLAIN2, PSMB2, RALBP1, MICA, MAP4K3, PTH2R, SDHAP3, EXD2, GNGT1, FAM114A2,
PVT1, ARF1, BRWD3, DDIAS, SSBP2, TACC3, ARB2A, ARHGAP5, KLHL8, TJP1, C22orf39, KRABD5, SLC39A9, ELAPOR2, U3, PPP6R3, UBR5, SAMSN1, METTL8, ISCA1, IPO11, SCLT1, GALNT11, GOLGA3, RASA2,
LINC02327, ARHGAP19, DENND1C, SUN2, RTKN2, SSH2, RCL1, ATL2, ZNF782, PDZRN3, MRPS6, SLC7A11, RSRC1, LRRC8D, RANBP9, LRBA, MRPL14, IMMP1L, FRYL, TBL3, MIMS1, CTBP2, TTBK2, STAU1, BCKDHB,
ST7, ACTR3, SDHAF3, RBM41, NCOR1, KIAA2012, NSL1, INTS7, UBE2H, ZNF778, SLC30A7, ZNF529, UBE2Q2P2, TNRC18, ZNF736, EIPR1, AP3D1, PUM3, ZNF207, MYO1D, TFG, ACTR3B, MIR670HG, EPC2, WDR1,
SLC25A26, MAP3K14, HBG2, TBC1D5, LINC00534, BRD2, APRG1, PPIL4, APBA2, NOPCHAP1, SCAI, SAMTOR, PIN1, SLC5A3, WRN, RPS10-NUDT3, TRAPPC10, PDCD10, KCTD3, NUP153, DLD, ATP11B, REDIC1, LINC01608, LMBR1,
TMEM135, SUCO, RIC1, INTS2, P4HA1, TEAD1, CPEB1, HEPH, ARVCF, RAB23, USP7, LINC02484, NSMCE2, ADAM10, HSF2, SCFD1, GRB2, PRKAR1B, PTEN, USP10, PHACTR4, MBTPS1, UBAC1, MOB3B, RBM12B,
ARFGAP2, CEP192, NBAS, MECP2, AXIN1, PPP1R12A, ANKRD27, GALNT16, MAD1L1, DNAJC6, TMCC1, CEP57L1, TAF2, RPIA, ARID1A, ITFG1, PRKCA, SLC38A1, ZNF91, DCAF6, OGT, ACSM3, MAP3K20, PDK1, URI1,
RCOR1, SHROOM2, SMYD3, HSP90AB1, TCF12, LINC02994, TBCD, TLK1, CBR4, PDE3B, WFDC8, RAB3GAP2, G3BP1, LINC01237, PELP1, MBD5, FAM184A, ZBTB20, PITX1-AS1, ANAPC10, HDAC8, STK4, KIAA0319L, FNDC3B, IVNS1ABP,
FCHO2, SF3A3, GLG1, UVRAG, FAM230C, PLCL1, USP9X, CLASP2, TMLHE, GALNT2, ADNP2, NETO2, NAA35, DCUN1D4, SPC25, EVI5, NUP214, UBE2E2, ZNF121, LINC01482, XRRA1, CEP43, DHRSX, DNA2, PUM1,
LINC01118, SAMD4A, CDK13, GUK1, ATG10, CDK1, SLC38A5, ANAPC5, LIX1-AS1, PRELID2, NCAL1, ANXA7, CDC14A, LINC01748, ADK, CENPC, RAB12, RELN, BUB1, KLHL18, DDB1, EIF2AK1, SPDYA, EEF1E1-BLOC1S5, MIR3171HG,
FBXL4, ABCB7, BMPR1A, PDCD6P1, RBM26, TRA2B, GFM2, AIG1, ZNF706, ATXN2, DNAH2, STAM, CLK1, PTPN4, CHD9, PRKCB, NEK7, QKI, KATNAL1, EXD3, RAB31, PPA2, HERC2P9, EZR, MIER2,
ZNF804A, AGPAT5, WDR4, LRP12, REV3L, CPD, SIK3, NEDD4L, NOL11, PALS2, SLC20A2, ABHD5, WDR89, SLC2A13, MAN1B1, GARS1, PSMB1, TASP1, CDC73, ZNF100, APLP2, ARHGEF12, DCUN1D5, GOLGA8A, PROS1,
ZZZ3, TRPC4AP, GET4, TNKS, MTCH1, CKAP5, CDC42SE2, CENPF, CHMP4B, NBEAL1, XKR3, ZFYVE16, STAG2, FCHSD2, ACTR10, RXRA, PRKDC, PCMTD1, IQCB1, ZMYND11, RAB3IP, TBL1XR1, AHI1, KDM5A, SPOPL-DT,
HTT, CLASP1, FER, MED13, PANK2, KMT2C, TPTE2P2, ATP1A1, TMEM248, TFDP2, YIPF6, EHBP1, ABCA11P, CEP290, ZNF385D-AS1, COPA, EIF3B
